# abdominal 3 lateral trichoid sensillum lh2

Organism: Drosophila melanogaster
Source: FlyBase phenotype annotations (phenotypic class, or the anatomical structure affected)

Any abdominal lateral trichoid sensillum lh2 (FBbt:00002847) that is part of some abdominal segment 3 (FBbt:00000024).

Genes whose perturbation gives this phenotype (1):
- Nrg (Neuroglian): Nrg<l10> (heat sensitive) PMID:9058324

Identifier: FBbt:00002850
Synonyms: abdominal 3 lateral sensillum trichodeum lh2
Parent terms: is a abdominal lateral trichoid sensillum lh2; part of larval abdominal segment 3
